Transcription factor: SAFB2 (scaffold attachment factor B2)
Species: Homo sapiens
Database: ChEA3 tissue library, heart
Content: genes co-expressed with the factor in samples of this tissue

Co-expressed genes (299):
SLTM, KRI1, C9orf78, KANSL3, SNX27, CCDC92, PRUNE1, GPCPD1, ELP4, SNURF, HERC5, VAMP8, ABCB6, SDE2, ZNF607, TLR3, ST20, ZNF397, IKBKGP1, BEND2, DKK2, RP11-424C20.2, TMCO5B, TBC1D15, AC019109.1,
ADAM5, P2RY10, GUCY1B1, VPS33A, PLA2G12A, TEX264, TATDN1, CAPN15, AC004381.6, TMCC2, CYP27A1, ISLR2, PEDS1, ZNF277, PCF11, EIF5A2, SKINT1L, MMD, CISH, SLA2, SARNP, UBAC1, RP11-458D21.5, ADO, PNKD,
SSH1, ST8SIA1, MTND4P35, RBM15, PGGT1B, GRPEL2, MTSS2, SHROOM4, KPNA1, AP1S2, STAT5B, AGPAT5, TSC22D3, GOSR1, UBE2A, LIG3, ZFAND3, FAM20B, PEAR1, PF4, RNASEK, THOC2, BRD4, FOXP1, TSC22D4,
CASP3, TPST2, ACSL4, DIAPH1, SRP9, PAPOLA, PHTF2, CDC42BPB, MXD1, NXF1, NMT1, FRMD3, C6orf62, CBR1, PRKCB, PTK2, ANKRD12, GNA12, LACTB, FIS1, CLASP1, ILF2, SLC29A1, DARS1, PCMTD1,
TMEM50A, TMEM170A, JARID2, ANKRD52, H2AC8, INPP5A, APLP1, MAVS, GSTO1, PPP2R2D, TMOD3, ATG2B, NUP133, VASH1, REPS2, FYB1, ANO6, AKIRIN2, TRIM56, MAPK6, UBE3A, UBAP2L, MGLL, ANKRD28, PLXDC2,
ARAP1, STRN, CPE, ABLIM3, GSK3B, FTH1P2, KMT2A, KNL1, NHLH2, PHACTR2, KPNA6, WBP4, NCOA4, CCNB3P1, SMC4, NRGN, CTSZ, PHF3, CMPK1, JAK1, MTND4P12, TMEM123, SMARCA5, PRKAR2B, TCHP,
CNOT12, KLC1, MT-ND6, PRRC2B, ATG16L2, ZNF276, TRIP10, USP4, RAD23B, TERF2, RANBP10, MEF2D, PTPRJ, ZNF76, PHF2, TJAP1, PHF21A, HOOK2, CHD4, RILPL1, BRD3, GNPTAB, CYTH1, DDX51, POU6F1,
ECHDC2, MYO18A, RAD23A, ILKAP, TRO, ANKS1A, DDX24, PARP6, MARK2, SNX15, PEA15, DMAP1, KMT2B, BORCS8, UCKL1, MADD, CLASRP, DCAF5, SEMA4D, ARHGEF7, PHF12, AKAP8, UBAP1L, COQ4, BICRA,
NUB1, SAMM50, DENND4B, WNK1, DOCK6, CBFA2T2, MAPKAPK2, NFYC, SPG7, URGCP, SOBP, PCIF1, TSPAN18, MYH7B, KLHDC4, JUNB, POLR3E, RBM33, DAB2IP, METTL21A, RDH13, NRIP2, SERINC3, PAN2, ALPK3,
ZXDC, FBRSL1, ARHGEF11, ENOSF1, SLC2A11, ARHGAP17, LY6G5B, TMEM94, SPEG, GTF2IRD1, PILRB, MT-ND1, ABR, SEC31B, TOB2, MT-ND4L, MED24, AFMID, PHLDB1, INTS11, KIAA0319L, PITPNM2, PGPEP1, DNAJA3, JMJD6,
EZH1, STARD8, DENND2A, TAF4, CDK11A, MT-CYB, TMEM182, YJU2B, LUC7L, YBX3, INPP5D, WAC, SLC12A7, ORAI2, SETD3, ARHGAP44, UBE2G2, SMYD4, USE1, POLM, SLC25A27, MT-ND5, ZNF362, SLC7A6OS, YY1AP1,
ABHD5, PLA2G4B, MAP3K3, NUBP1, SGF29, MOB3C, PACS2, CCDC159, INPP5E, CASZ1, RBM17, NELFCD, MBD6, PPIL2, TARS3, MYO15B, TLE5, P3H1, CLK3, SUPV3L1, MT-CO2, YJEFN3, ZSCAN18, DGLUCY
